normal growth on aculeacin A
Schizosaccharomyces pombe, PomBase single-locus phenotype annotations

A phenotype in which vegetative cell population growth is normal (i.e. indistinguishable from wild type) in a medium containing aculeacin A.

Identifier: FYPO:0003618
Synonyms: normal cell population growth in presence of aculeacin A; normal cell population growth on aculeacin A; normal vegetative cell population growth on aculeacin A
Parent terms: is a normal vegetative cell population growth

Genes whose perturbation gives this phenotype (1):
- tef102 (translation elongation factor EF-1 alpha Ef1a-b): tef102+ (wild_type, Overexpression, cell growth assay) PMID:10526238
